Organism: Homo sapiens
Source: EHMN, ConsensusPathDB

Genes (18):
ARCN1, B4GALT6, COPA, COPB1, COPB2, COPE, COPG1, COPG2, FUT1, FUT2, FUT9, GLA, HEXA, HEXB, NAGA, ST3GAL1, ST3GAL2, ST3GAL4

Pathway: Glycosphingolipid biosynthesis - globoseries
